207 min post first-cleavage Ce
Caenorhabditis elegans, WormBase development annotations

The time period encompassing the 207th minute post first cleavage at 20 Centigrade with respect to Sulston's lineage tree.

Identifier: WBls:0000318
Parent terms: is a occurrent; is a C. elegans life stage occurring during gastrulation; part of gastrulating embryo Ce

Genes expressed at this stage: WBPaper00040986 (112):
- nhr-171 (Nuclear receptor domain-containing protein)
- nhr-23 (Nuclear hormone receptor family member nhr-23)
- dhhc-10 (Palmitoyltransferase)
- lir-2 (C2H2-type domain-containing protein)
- dpl-1 (Transcription factor dpl-1)
- isw-1 (Chromatin-remodeling complex ATPase chain isw-1)
- tlp-1 (Zinc finger protein tlp-1)
- rbm-26 (C3H1-type domain-containing protein;RRM domain-containing protein)
- skr-8 (Skp1-related protein)
- tbx-11 (Putative T-box protein 11)
- ceh-21 (Homeobox protein ceh-21)
- elt-6 (Transcription factor elt-6)
- dsl-1 (Delta-like protein dsl-1)
- aptf-4 (Transcription factor aptf-4)
- eor-1 (C2H2-type domain-containing protein;Zinc finger protein)
- nob-1 (Homeobox protein nob-1)
- nfyb-1 (Nuclear transcription factor Y subunit nfyb-1)
- egl-5 (Homeobox protein egl-5)
- lgmn-1 (legumain)
- ceh-36 (Homeobox protein ceh-36)
- lin-13 (Zinc finger protein lin-13)
- glp-1 (glp-1/Notch intracellular domain)
- sea-1 (T-box transcription factor 18)
- tps-2 (Alpha,alpha-trehalose-phosphate synthase;Trehalose-6-phosphate phosphatase C-terminal domain-containing protein)
- pal-1 (Homeobox protein pal-1)
- nhr-49 (NR LBD domain-containing protein;Nuclear hormone receptor family member nhr-49)
- F21D5.9 (C2H2-type domain-containing protein)
- mep-1 (MOG interacting and ectopic P-granules protein 1)
- nhr-67 (Nuclear hormone receptor family member nhr-67)
- pbrm-1 (Bromo domain-containing protein;HMG box domain-containing protein)
- irx-1 (Putative iroquois-class homeodomain protein irx-1)
- lin-32 (Protein lin-32)
- R144.3 (C2H2-type domain-containing protein)
- mir-57 (ncRNA)
- C25D7.10 (TPT domain-containing protein)
- vab-7 (Homeobox protein vab-7)
- C50F7.5 (Basic proline-rich protein)
- rad-54.L2 (Helicase ARIP4;Helicase ATP-binding domain-containing protein)
- fkh-4 (Forkhead box protein fkh-4)
- alr-1 (Homeobox ARX homolog alr-1)
- zip-9 (BZIP domain-containing protein)
- tbx-9 (T-box transcription factor tbx-9)
- nhr-57 (Nuclear hormone receptor family member nhr-57)
- dmd-4 (Doublesex- and mab-3-related transcription factor dmd-4)
- swsn-7 (ARID domain-containing protein;SWI/SNF chromatin remodeling complex subunit swsn-7)
- hmg-1.2 (High mobility group protein 1.2)
- ceh-41 (Homeobox domain-containing protein)
- nhr-2 (Nuclear hormone receptor family member nhr-2)
- saeg-2 (Suppressor of activated egl-4 protein 2)
- lsy-27 (Zinc finger protein lsy-27)
- lin-26 (Transcription factor lin-26)
- madf-10 (MADF domain-containing protein)
- pes-1 (Forkhead box protein pes-1)
- F16B12.6 (DUF7747 domain-containing protein)
- pros-1 (Homeobox protein prospero homolog 1)
- ceh-16 (Homeobox protein engrailed-like ceh-16)
- attf-2 (AT hook Transcription Factor family)
- cdc-5L (Cell division cycle 5-like protein)
- nhr-69 (Nuclear hormone receptor family member nhr-69)
- mab-5 (Homeobox protein mab-5)
- nhr-68 (NR LBD domain-containing protein;Nuclear hormone receptor family member nhr-68)
- elt-2 (Transcription factor elt-2)
- tbx-35 (T-box transcription factor tbx-35)
- sma-9 (Transcription factor sma-9)
- ref-1 (Regulator of fusion ref-1)
- sdz-38 (C2H2-type domain-containing protein)
- ceh-43 (Homeobox domain-containing protein;Homeobox protein ceh-43)
- dpy-31 (Zinc metalloproteinase dpy-31)
- gadr-1 (pseudo)
- cep-1 (Transcription factor cep-1)
- his-72 (Histone H3.3 type 2)
- T22C8.3 (C2H2-type domain-containing protein)
- hsp-3 (Heat shock 70 kDa protein C)
- nhr-25 (Nuclear hormone receptor family member nhr-25)
- ZK185.1 (C2H2-type domain-containing protein;Coiled-coil domain-containing protein 52)
- hmg-11 (HMG)
- lin-1 (ETS domain-containing protein)
- pgp-2 (ABC-type xenobiotic transporter)
- myrf-2 (Myelin regulatory factor homolog 2, N-terminal)
- hnd-1 (Hand transcription factor 1)
- pgp-3 (Multidrug resistance protein pgp-3)
- unc-130 (Forkhead box protein unc-130)
- sdz-28 (BTB domain-containing protein)
- lin-11 (Protein lin-11)
- eef-1A.1 (Elongation factor 1-alpha)
- ceh-6 (Homeobox protein ceh-6)
- hlh-1 (Myoblast determination protein 1 homolog)
- lin-39 (Homeobox protein lin-39)
- zip-8 (bZIP transcription factor 8)
- attf-4 (AT hook-containing protein attf-4)
- ceh-27 (Homeobox domain-containing protein)
- mml-1 (BHLH domain-containing protein;Protein WBSCR14 homolog)
- tbx-8 (T-box transcription factor tbx-8)
- sup-37 (C2H2-type domain-containing protein)
- pax-3 (Paired box protein 3 homolog)
- ref-2 (Zinc finger transcription factor ref-2)
- moe-3 (CCCH-type zinc finger protein moe-3)
- pha-4 (Defective pharyngeal development protein 4)
- tbx-38 (T-box protein 38)
- die-1 (C2H2-type domain-containing protein)
- mel-28 (Protein mel-28)
- hlh-26 (Helix-loop-helix protein 26)
- elt-1 (GATA-type domain-containing protein;Transcription factor elt-1)
- ttx-3 (LIM/homeobox protein ttx-3)
- B0310.2 (C2H2-type domain-containing protein;Putative zinc finger protein B0310.2)
- hlh-3 (Helix-loop-helix protein 3)
- nhr-79 (Nuclear hormone receptor family member nhr-79;Nuclear receptor domain-containing protein)
- egl-27 (Egg-laying defective protein 27;GATA-type domain-containing protein)
- cnd-1 (Neurogenic differentiation factor 1)
- hlh-16 (BHLH domain-containing protein)
- mnm-2 (Zinc finger protein mnm-2)
- cwn-1 (Protein Wnt-1)
